Organism: Rattus norvegicus
Source: Gene Ontology annotations
Aspect: biological process
Evidence codes: IBA biological aspect of ancestor; IEA electronic annotation; ISO sequence orthology; ISS sequence or structural similarity

Genes annotated directly (8):
- Chek1 (checkpoint kinase 1): involved in, ISS; ISO
- Mphosph8 (M-phase phosphoprotein 8): involved in, ISS; ISO
- Mta1 (metastasis associated 1): involved in, ISS; ISO
- Phf19 (PHD finger protein 19): involved in, IBA; IEA; ISO
- Pphln1-ps1 (periphilin 1, pseudogene 1): involved in, IBA
- Ppm1d (protein phosphatase, Mg2+/Mn2+ dependent, 1D): involved in, IBA; IEA; ISO
- Smyd5 (SMYD family member 5): involved in, IBA; IEA; ISO
- Tasor (transcription activation suppressor): involved in, IEA; IBA; ISO

Genes annotated directly: involved in, IEA; ISO (12):
- Crebzf (CREB/ATF bZIP transcription factor)
- Ezh2 (enhancer of zeste 2 polycomb repressive complex 2 subunit)
- Macroh2a1 (macroH2A.1 histone)
- Mettl4 (methyltransferase 4, N6-adenosine)
- Rif1 (replication timing regulatory factor 1)
- Samd7 (sterile alpha motif domain containing 7)
- Sdr16c5 (short chain dehydrogenase/reductase family 16C, member 5)
- Suv39h1 (SUV39H1 histone lysine methyltransferase)
- Suv39h2 (SUV39H2 histone lysine methyltransferase)
- Tasor2 (transcription activation suppressor family member 2)
- Tfap2c (transcription factor AP-2 gamma)
- Trim37 (tripartite motif-containing 37)

Genes annotated directly: involved in, ISO (16):
Dot1l Sirt7 Pcid2 Pphln1 Sirt6 Lhx2 Macroh2a2 Hdac4 Hdac2 Hemk2 Hdac6 Bmi1 Hdac1 Dnmt3l Hdac9 Dnmt3b

Genes annotated directly: acts upstream of or within, ISO (5):
- Ctr9 (CTR9 component of Paf1/RNA polymerase II complex)
- Epc1 (enhancer of polycomb 1)
- Mcrip1 (MAPK regulated co-repressor interacting protein 1)
- Prdm14 (PR/SET domain 14)
- Trim27 (tripartite motif-containing 27)

Genes annotated directly: involved in, IEA (5):
ENSRNOG00000063631, LOC120093070, LOC120093163, Setdb2, Setmar

Further genes annotated to more specific terms (145):
- Dnmt3c
- Znfx1 (zinc finger, NFX1-type containing 1)
- Hells (helicase, lymphoid specific)
- H2ac12 (H2A clustered histone 12)
- Lmna (lamin A/C)
- Lmnb1 (lamin B1)
- H2az2l1 (H2A.Z histone variant 2 like 1)
- Hist1h2af (histone cluster 1 H2A family member F)
- Zfp57 (zinc finger protein 57)
- Dnmt1 (DNA methyltransferase 1)
- Kmt5al1 (lysine methyltransferase 5A like 1)
- Trim28 (tripartite motif-containing 28)
- Smarcad1 (SNF2 related chromatin remodeling ATPase with DExD box 1)
- H2ab2 (H2A.B variant histone 2)
- H2az2l3 (H2A.Z histone variant 2 like 3)
- Cenpv (centromere protein V)
- Tdrd5 (tudor domain containing 5)
- Pcgf3 (polycomb group ring finger 3)
- Rrp8 (ribosomal RNA processing 8)
- Dnmt3a (DNA methyltransferase 3 alpha)
- Zfp512 (zinc finger protein 512)
- Mettl3 (methyltransferase 3, N6-adenosine-methyltransferase complex catalytic subunit)
- ENSRNOG00000062927
- H2ac10 (H2A clustered histone 10)
- Zfp512b (zinc finger protein 512B)
- Zfp445 (zinc finger protein 445)
- L3mbtl1 (L3MBTL histone methyl-lysine binding protein 1)
- Rbm15b (RNA binding motif protein 15B)
- Cdyl (chromodomain Y-like)
- Kmt5a (lysine methyltransferase 5A)
- Rsf1 (remodeling and spacing factor 1)
- Hist1h2ai (histone cluster 1, H2ai)
- Tnp1 (transition protein 1)
- Mael (maelstrom spermatogenic transposon silencer)
- H2ac23 (H2A clustered histone 23)
- Spin1 (spindlin 1)
- Ubr5 (ubiquitin protein ligase E3 component n-recognin 5)
- Suz12 (SUZ12 polycomb repressive complex 2 subunit)
- Setdb1 (SET domain bifurcated histone lysine methyltransferase 1)
- Hist1h2ah (histone cluster 1 H2A family member H)
- Trip12 (thyroid hormone receptor interactor 12)
- Cbx3 (chromobox 3)
- Arb2a (ARB2 cotranscriptional regulator A)
- Hmga2 (high mobility group AT-hook 2)
- Wdhd1 (WD repeat and HMG-box DNA binding protein 1)
- H2ax (H2A.X variant histone)
- Tex15 (testis expressed 15, meiosis and synapsis associated)
- Piwil1 (piwi-like RNA-mediated gene silencing 1)
- Uhrf1 (ubiquitin-like with PHD and ring finger domains 1)
- Morc2 (MORC family CW-type zinc finger 2)
- Baz2b (bromodomain adjacent to zinc finger domain, 2B)
- Hdac1l (histone deacetylase 1-like)
- Kmt2d (lysine methyltransferase 2D)
- Ehmt2 (euchromatic histone lysine methyltransferase 2)
- Hils1 (histone linker H1 domain, spermatid-specific 1)
- H2ac20 (H2A clustered histone 20)
- Kdm5a (lysine demethylase 5A)
- Morc1 (MORC family CW-type zinc finger 1)
- Ddx4 (DEAD-box helicase 4)
- Rlim (ring finger protein, LIM domain interacting)
- Ythdc1 (YTH N6-methyladenosine RNA binding protein C1)
- Usp7 (ubiquitin specific peptidase 7)
- Dicer1 (dicer 1 ribonuclease III)
- Kmt2b (lysine methyltransferase 2B)
- Atf7ip (activating transcription factor 7 interacting protein)
- Hdac3 (histone deacetylase 3)
- H1f2 (H1.2 linker histone, cluster member)
- Mbd3l1 (methyl-CpG binding domain protein 3-like 1)
- Tnrc18 (trinucleotide repeat containing 18)
- Smchd1 (structural maintenance of chromosomes flexible hinge domain containing 1)
- Bcl6 (BCL6, transcription repressor)
- Smarca5 (SNF2 related chromatin remodeling ATPase 5)
- Lmnb2 (lamin B2)
- H1f0 (H1.0 linker histone)
- H2az2 (H2A.Z variant histone 2)
- Rbm15 (RNA binding motif protein 15)
- Efcc1 (EF-hand and coiled-coil domain containing 1)
- Eed (embryonic ectoderm development)
- Piwil2 (piwi-like RNA-mediated gene silencing 2)
- Mis18a (MIS18 kinetochore protein A)
- Ehmt1 (euchromatic histone lysine methyltransferase 1)
- H2az2l2 (H2A.Z histone variant 2 like 2)
- Tdrd3 (tudor domain containing 3)
- Kat8 (lysine acetyltransferase 8)
- Hist1h2an (histone cluster 1, H2an)
- Ezh1 (enhancer of zeste 1 polycomb repressive complex 2 subunit)
- Mov10l1 (Mov10 like RNA helicase 1)
- Uty (ubiquitously transcribed tetratricopeptide repeat containing, Y-linked)
- Hist1h2ac (histone cluster 1 H2A family member C)
- H2aj (H2A.J histone)
- Spen (spen family transcriptional repressor)
- H2ac25 (H2A clustered histone 25)
- Pcgf5 (polycomb group ring finger 5)
- Hnrnpu (heterogeneous nuclear ribonucleoprotein U)
- Ubtf (upstream binding transcription factor)
- H2ac18 (H2A clustered histone 18)
- Sin3a (SIN3 transcription regulator family member A)
- Sirt2 (sirtuin 2)
- Bend3 (BEN domain containing 3)
- Jarid2 (jumonji and AT-rich interaction domain containing 2)
- Mbd2 (methyl-CpG binding domain protein 2)
- Spocd1 (SPOC domain containing 1)
- Ncor2 (nuclear receptor co-repressor 2)
- Cdan1 (codanin 1)
- Bahd1 (bromo adjacent homology domain containing 1)
- Cbx5 (chromobox 5)
- H2az1 (H2A.Z variant histone 1)
- Sirt1 (sirtuin 1)
- Resf1 (retroelement silencing factor 1)
- Mbd3 (methyl-CpG binding domain protein 3)
- Baz2a (bromodomain adjacent to zinc finger domain, 2A)
- Daxx (death-domain associated protein)
- Piwil4 (piwi-like RNA-mediated gene silencing 4)
- Prmt5 (protein arginine methyltransferase 5)
- Atrx (ATRX, chromatin remodeler)
- Hat1 (histone acetyltransferase 1)
- Hmgb1 (high mobility group box 1)
- Wt1 (WT1 transcription factor)
- H2ac1 (H2A clustered histone 1)
- Smarca4 (SWI/SNF related BAF chromatin remodeling complex subunit ATPase 4)
- Lbr (lamin B receptor)
- G2e3 (G2/M-phase specific E3 ubiquitin protein ligase)
- Hnrnpk (heterogeneous nuclear ribonucleoprotein K)
- Hdac8 (histone deacetylase 8)
- Lrif1 (ligand dependent nuclear receptor interacting factor 1)
- Fkbp6 (FKBP prolyl isomerase family member 6)
- Rb1 (RB transcriptional corepressor 1)
- Ubr2 (ubiquitin protein ligase E3 component n-recognin 2)
- Ctcf (CCCTC-binding factor)
- H2ac21 (H2A clustered histone 21)
- Hist1h2al1 (histone cluster 1 H2A family like 1)
- Spty2d1 (SPT2 chromatin protein domain containing 1)
- H2ac4 (H2A clustered histone 4)
- hist1h2ail2 (histone cluster 1, H2ai-like2)
- Hist2h2aa2 (histone cluster 2 H2A family member A2)
- Cbx1 (chromobox 1)
- C1h19orf84 (similar to human chromosome 19 open reading frame 84)
- Myc (MYC proto-oncogene, bHLH transcription factor)
- Tdrd12 (tudor domain containing 12)
- Brca1 (BRCA1, DNA repair associated)
- Mecp2 (methyl CpG binding protein 2)
- Tdrd1 (tudor domain containing 1)
- Tdrd9 (tudor domain containing 9)
- LOC100910554 (histone H2A type 1-like)
- Bap1 (BRCA1 associated deubiquitinase 1)

GO term: negative regulation of gene expression, epigenetic
An epigenetic process that silences gene expression at specific genomic regions through chromatin remodeling either by modifying higher order chromatin fiber structure, nucleosomal histones, or the cytosine DNA methylation.
Identifier: GO:0045814
Synonyms: down regulation of gene expression, epigenetic; down-regulation of gene expression, epigenetic; downregulation of gene expression, epigenetic
Parent terms: is a negative regulation of gene expression; is a epigenetic regulation of gene expression
Child terms with annotated genes: heterochromatin formation (159); negative regulation of gene expression via chromosomal CpG island methylation (16)
